Organism: Danio rerio
Source: FishEnrichr library GO Biological Process GeneRIF Predicted zscore
Set type: genes predicted for the term from their co-expression with genes already linked to it

Genes (67):
fosl2, cfdp1, rest, fermt2, clu, snu13b, ghra, trib3, tcf21, rasgef1ba, spry4, klf4, sdc4, gata6, ddit3, serpine1, cxcl18b, wt1b, eif4ebp3l, kank3, cxcr4a, crabp2b, ccbe1, bcl2l10, snai1a,
lepa, zbtb4, dhfr, leo1, tlr3, crip2, dkc1, tcf7l1a, apela, egr1, socs3a, calcrla, cdon, fosab, has2, prmt5, slc43a1a, ednraa, crispld2, dvl2, gja9b, gadd45ba, ror2, qkia, csrnp1a,
loxl3b, gfer, il4r.1, ddx39ab, rac1a, tgfb2, fbl, osr1, ccnd1, vegfaa, s1pr2, frzb, ryk, mcu, jun, sfrp1a, brd2a

Gene list: histone phosphorylation (GO:0016572)
